positive regulation of transcription from RNA polymerase II promoter in response to heat stress (GO:0061408)
Saccharomyces cerevisiae, YeastEnrichr library GO Biological Process 2018

Set type: genes annotated to a Gene Ontology biological process

Genes (19):
DEP1, SDS3, SAP30, SWI4, PHO23, HSF1, RIM15, MSN2, MSN1, NCB2, SWI6, SFL1, BUR6, SIN3, HMS2, MGA1, YAK1, MSN4, SKN7
